Organism: Homo sapiens
Source: Gene Ontology annotations
Aspect: cellular component
Evidence codes: IDA direct assay; IEA electronic annotation; TAS traceable author statement

Genes annotated directly (1):
- TYRP1 (tyrosinase related protein 1): located in, IDA PMID:19841138

Genes annotated directly: located in, TAS (65):
- ADRB2 (adrenoceptor beta 2)
- AP2A1 (adaptor related protein complex 2 subunit alpha 1)
- AP2A2 (adaptor related protein complex 2 subunit alpha 2)
- AP2B1 (adaptor related protein complex 2 subunit beta 1)
- AP2M1 (adaptor related protein complex 2 subunit mu 1)
- AP2S1 (adaptor related protein complex 2 subunit sigma 1)
- APOB (apolipoprotein B)
- APOE (apolipoprotein E)
- AVP (arginine vasopressin)
- AVPR2 (arginine vasopressin receptor 2)
- BTC (betacellulin)
- CD207 (CD207 molecule)
- CD3D (CD3 delta subunit of T-cell receptor complex)
- CD3G (CD3 gamma subunit of T-cell receptor complex)
- CD4 (CD4 molecule)
- CD74 (CD74 molecule)
- CD9 (CD9 molecule)
- CFTR (CF transmembrane conductance regulator)
- CHRM2 (cholinergic receptor muscarinic 2)
- CLTC (clathrin heavy chain)
- EGF (epidermal growth factor)
- EGFR (epidermal growth factor receptor)
- EPGN (epithelial mitogen)
- EREG (epiregulin)
- FCGR1A (Fc gamma receptor Ia)
- FCGR1BP (Fc gamma receptor Ib, pseudogene)
- FZD2 (frizzled class receptor 2)
- FZD4 (frizzled class receptor 4)
- FZD5 (frizzled class receptor 5)
- HLA-DPA1 (major histocompatibility complex, class II, DP alpha 1)
- HLA-DPB1 (major histocompatibility complex, class II, DP beta 1)
- HLA-DQA1 (major histocompatibility complex, class II, DQ alpha 1)
- HLA-DQA2 (major histocompatibility complex, class II, DQ alpha 2)
- HLA-DQB1 (major histocompatibility complex, class II, DQ beta 1)
- HLA-DQB2 (major histocompatibility complex, class II, DQ beta 2)
- HLA-DRA (major histocompatibility complex, class II, DR alpha)
- HLA-DRB1 (major histocompatibility complex, class II, DR beta 1)
- HLA-DRB3 (major histocompatibility complex, class II, DR beta 3)
- HLA-DRB4 (major histocompatibility complex, class II, DR beta 4)
- HLA-DRB5 (major histocompatibility complex, class II, DR beta 5)
- IGF2R (insulin like growth factor 2 receptor)
- IL7R (interleukin 7 receptor)
- KIAA0319 (KIAA0319)
- LDLR (low density lipoprotein receptor)
- LDLRAP1 (low density lipoprotein receptor adaptor protein 1)
- LRP2 (LDL receptor related protein 2)
- M6PR (mannose-6-phosphate receptor, cation dependent)
- RAB35 (RAB35, member RAS oncogene family)
- RAB5A (RAB5A, member RAS oncogene family)
- ROR2 (ROR family WNT receptor 2)
- SCARB2 (scavenger receptor class B member 2)
- SH3GL2 (SH3 domain containing GRB2 like 2, endophilin A1)
- SLC18A3 (solute carrier family 18 member A3)
- SLC2A8 (solute carrier family 2 member 8)
- SYT9 (synaptotagmin 9)
- TF (transferrin)
- TFRC (transferrin receptor)
- TGFA (transforming growth factor alpha)
- TGOLN2 (trans-golgi network protein 2)
- VAMP2
- VAMP3
- VAMP4
- VAMP7
- VAMP8
- WNT5A (Wnt family member 5A)

Genes annotated directly: located in, TAS; IEA (4):
- AREG (amphiregulin)
- HBEGF (heparin binding EGF like growth factor)
- SYT1 (synaptotagmin 1)
- SYT2 (synaptotagmin 2)

Further genes annotated to more specific terms (6):
- SGIP1 (SH3GL interacting endocytic adaptor 1)
- EPS15 (epidermal growth factor receptor pathway substrate 15)
- TBC1D5 (TBC1 domain family member 5)
- STON1 (stonin 1)
- STON2 (stonin 2)
- BTBD8 (BTB domain containing 8)

GO term: clathrin-coated endocytic vesicle membrane
The lipid bilayer surrounding a clathrin-coated endocytic vesicle.
Identifier: GO:0030669
Parent terms: is a clathrin-coated vesicle membrane; is a endocytic vesicle membrane; part of clathrin-coated endocytic vesicle
Child terms with annotated genes: clathrin coat of endocytic vesicle (12)
